Organism: Sus scrofa
Source: Gene Ontology annotations
Aspect: molecular function
Evidence codes: IEA electronic annotation

Genes annotated directly (1):
- FHIT (fragile histidine triad diadenosine triphosphatase): enables, IEA

GO term: adenylylsulfate-ammonia adenylyltransferase activity
Catalysis of the reaction: 5'-adenylyl sulfate + NH4 = adenosine 5'-phosphoramidate + 2 H+ + sulfate.
Identifier: GO:0047352
Synonyms: adenylylsulphate-ammonia adenylyltransferase activity
Parent terms: is a adenylyltransferase activity
